Organism: Homo sapiens
Source: Probes & Drugs

Targets (4):
- SKN-1: biochemical pActivity 4.8
- RAB9A (RAB9A, member RAS oncogene family): biochemical pActivity 5.35
- RORC (RAR related orphan receptor C): biochemical pActivity 5.35
- NPC1 (NPC intracellular cholesterol transporter 1): biochemical pActivity 5.4

Compound: WAY-638082
